Organism: Gallus gallus
Source: miRDB v6.0
Method: targets predicted by MirTarget, scored from 50 to 100; a score above 80 is most likely real

Predicted targets, score 80 to 90 (218):
CNTNAP1, UNC80, DDX5, LRIG1, KCNH5, PPP1R3D, GUCY1A3, CNKSR3, TBC1D2B, SMCR8, SAR1B, AFF3, LOC422090, MXI1, TOM1L1, CAPN15, ADRA1B, ARL4A, STXBP5, ZNF385C, CCNB1, FHIP2A, SLC25A13, GOLGA2, TGFBRAP1,
FN1, PGBD5, FYCO1, KDM2A, WASF1, TM7SF3, TMEM254, MTX3, ZNF827, SLC35B3, GPI, PFKP, PTPN3, ARVCF, SOCS6, PLEKHD1, RAB10, BTBD10, SLC36A1, IMPA1, RGMB, CCNY, LPCAT2, MOSPD2, VSX1,
ANKFY1, RASA3, ZFPM2, KCNK9, C2orf69, TMEM200C, KIF1B, VASH2, ANKS6, HECTD2, CCDC9B, CNOT6L, DAGLA, TPCN2, MAP3K5, TRPM3, RUBCN, TES, C6orf132, BNC2, KLF3, UHRF1BP1, C16orf52, CDH18, ARID4A,
ETNK1, SACS, FZD3, UBXN2A, CEP128, TRIP11, TBC1D5, APCDD1, NTRK3, F3, AGAP1, CALD1, NF2L, SLC16A6, PKD1, BEND7, TLE4, CDC37L1, USP12-like, ORMDL3, PLCE1, ZBTB47, MKNK2, ARSK, MYRIP,
TOLLIP, MIDEAS, RASA1, XRN1, TFB1M, REST, PREX1, TTYH3, EPG5, PXDC1, PCMTD1, SMOC2, SERPINB2, ZRANB3, BICC1, KIF23, ENTPD4, BMT2, RAB12, RPAIN, CAMK2D, PPP3R1, SLC4A7, PITPNA, CNOT7,
LZIC, SH3PXD2A, CREB5, RASD1, SNX16, FAM13A, ELK3, ADAMTS5, SLC25A36, TBC1D12, PPP6C, CREB1, ATP13A3, REV3L, SCAMP2, ANKRD9, NR4A3, GPR12, STARD5, SLC12A8, ATE1, KIF13B, USP6, OPRL1, CYP2U1,
PDLIM5, GNS, SALL3, KLHL12, AFF4, USP40, CEP170, ADCY2, EPS15, MAGI3, UXS1, STC1, SLC4A4, SMAD6, KDM1B, NTN4, CLSTN1, TMED5, PGP, RADX, SEC24D, MAP1LC3A, ADAP1L, WDR37, TXNDC11,
USP28, SPIRE1L, SLC39A9, XKR6, SALL1, SH3GLB2, EP400, KLF6, MAML1, KPNA2, TMEM86A, SUCO, TOPORS, DISP3, WDR59, HN1, MFAP3L, TRPM6, FBXO41, PHTF2, WBP2, CACNA1H, SLC24A4, LDLRAP1, VPS13C,
PAFAH1B1, RAB33B, WFS1, MIXL1, CA5A, NCKAP5, DEPTOR, FBXL21, ISM2, CYLD, HLF, GID4, CACUL1, TNFRSF21, ZNF148, ARHGEF3, BNC1, FAM102A

Predicted targets, score 90 to 100 (197):
ABCB9, ABHD2, ACER2, ACER3, ACOX1, ACSL4, ADAMTS6, AHR1A, AKTIP, ANKIB1, ANKRD29, ANKRD52, AP2B1, ARHGAP12, ARID4B, ATG16L2, ATXN1L, BHLHE41, BMP2K, BMPR2, BPIFB3, BRMS1L, BROX, CD274, CEP97,
CFL2, CHIC1, CLOCK, CMPK1, COBLL1, COL4A3, DAB2, DDHD1, DENND5B, DERL2, DNAJC28, DNAL1, DSG4, DYNC1LI2, E2F5, EEA1, EGLN3, EHD4, ENPP4, EPHA4, EZH1, FAM13C, FAM210A, FAM3C, FBXL5,
FBXO30, FBXO48, FCHO2, FEM1C, FGD4, FGD5, GAB1, GAS7, GINM1, GNPNAT1, GPR137C, GPR6, GPR63, HAS2, HBP1, HERC3L, HIVEP3, HS3ST5, IL1RAPL1, IPO7, ITGA4, ITGB8, JMY, KAT2B, KCNJ1,
KICS2, KLB, KLHL20, KLHL28, KPNA5, L3MBTL3, LIMA1, LPGAT1, LRCH1, LYST, MAP3K14, MAP3K2, MAP3K9, MARCHF8, MCF2L, MFN2, MTMR3, MTRFR, MUC27, MYO9B, NABP1, NBEAL1, NEDD4L, NPAS2, NPAS3,
NR2C2, OSBPL5, PAPOLB, PASD1, PBX3, PDCD1LG2, PDE3B, PDPR, PEX5L, PFN2, PHC3, PLCXD1, PLEKHA3, PLEKHO2, POLR3G, PP2D1, PPP1R21, PPP1R3B, PRDM11, PRDM6, PRKAA2, PRR14L, PRR16, PRRG1, PTHLH,
PURG, PXK, PXYLP1, RAB11FIP4, RAB11FIP5, RAB22A, RAB5B, RASA2, RASGRF2, RASL11B, RB1CC1, RCAN3, RNF128, RNF150, RORA, ROS1, RPS6KA5, RRM2, SCN2A, SEMA7A, SERTAD2, SFMBT1, SHPRH, SLC13A1, SLC16A9,
SLC1A2, SLC22A23, SLC25A24, SLC2A13, SLC45A4, SLC46A3, SLC47A1, SNTG1, SNX8, SORL1, SOS1, SPOPL, SRPK2, SSH1, SSH2, STIL, STK17B, STYX, TBC1D20, TBC1D9, TGFBR2, TMEM170B, TNKS2, TRAPPC10, TRPC4,
TRPV2, TSG101, TSHZ3, TTC39C, UBE2B, UNKL, USP3, USP46, VIPR1, VLDLR, WBP2NL, YOD1, YPEL1, YTHDF3, ZBTB18, ZBTB20, ZFAND4, ZFP91, ZFYVE26, ZFYVE9, ZNF367, ZNF800

Transcript models since retired from RefSeq, score 80 or more (188):
XM_003642808, XM_015277842, XM_015277850, XM_015278805, XM_421333, XM_015288026, XM_015285396, XM_015289072, XM_015284938, XM_015296683, XM_015287964, XM_015279485, XM_015278068, XM_015298208, XM_015296684, XM_015302302, XM_015276393, XM_015294519, XM_015294344, XM_015296458, XM_015277847, XM_015294808, XM_015277846, XM_426077, XM_015296685,
XM_015293979, XM_015289733, XM_015284941, XM_015291830, XM_015289364, XM_001234280, XM_416699, XM_015287083, XM_015299636, XM_015278888, XM_004941932, XM_015278807, XM_015295400, XM_015289731, XM_003642123, XM_015278045, XM_015301839, XM_015283984, XM_015287082, XM_015287084, XM_015284134, XM_015286672, XM_004935478, XM_015288024, XM_004935632,
XM_015287902, XM_015286243, XM_015282118, XM_015284586, XM_015283863, XM_015278887, XM_015301861, XM_015275777, XM_015276814, XM_015289467, XM_015278612, XM_015277392, XM_015284132, XM_015284975, XM_015291828, XM_004940510, XM_015278065, XM_015276816, XM_015286061, XM_015295777, XM_015289967, XM_015299634, XM_015284974, XM_421488, XM_004942952,
XM_015279494, XM_015284514, XM_015276310, XM_015277389, XM_015278187, XM_001233671, XM_004944560, XM_015295220, XM_015276358, XM_015276394, XM_015296026, XM_015293052, XM_015293053, XM_015291835, XM_015276304, XM_015278614, XM_015291831, XM_015276011, XM_015274672, XM_015284583, XM_015284051, XM_015291732, XM_015280834, XM_015272625, XM_015279914,
XM_015296103, XM_015276780, XM_015282378, XM_015283162, XM_015285474, XM_415687, XM_015276775, XM_015277848, XM_004940500, XM_004940501, XM_015284135, XM_015289735, XM_015284136, XM_004938271, XM_426078, XM_015289597, XM_015280086, XM_015289359, XM_429533, XM_015282122, XM_004941941, XM_004940505, XM_004942814, XM_004942264, XM_015287068,
XM_015292700, XM_004940506, XM_015287073, XM_015277844, XM_015278804, XM_015285640, XM_015294520, XM_004942813, XM_015289969, XM_417330, XM_015277390, XM_015284133, XM_015295215, XM_015278069, XM_015278610, XM_003641410, XM_015273193, XM_015293054, XM_004949000, XM_015284251, XM_015277854, XM_004945948, XM_015284942, XM_015284940, XM_015288131,
XM_015289935, XM_015277849, XM_015299635, XM_015289068, XM_015277853, XM_015275530, XM_003641409, XM_015292139, XM_015292693, XM_015284937, XM_004940502, XM_015279837, XM_015287081, XM_015282121, XM_015285483, XM_015289393, XM_015292386, XM_015286062, XM_015278889, XM_015292135, XM_015289934, XM_015289732, XM_015296024, XM_015301833, XM_015285802,
XM_015275131, XM_004936503, XM_004941933, XM_015276619, XM_425704, XM_015289832, XM_015285631, XM_015284939, XM_015277845, XM_015291834, XM_004937931, XM_015278063, XM_015284551

microRNA: gga-miR-106-5p
